# GO0070584 mitochondrion morphogenesis

Organism: Homo sapiens
Source: miEAA, miRWalk GO mature

microRNAs (12):
hsa-miR-21-5p, hsa-miR-27b-3p, hsa-miR-320a-3p, hsa-miR-505-3p, hsa-miR-155-5p, hsa-miR-200b-3p, hsa-miR-615-3p, hsa-miR-25-3p, hsa-miR-32-5p, hsa-miR-484, hsa-miR-98-5p, hsa-miR-24-3p
